# PMC7136968-EMMM-12-e11466-s004.xlsx-GeneSets-CAF Down - Skin SCC CAF Vs Dermal Fb - GSE37738

Organism: Homo sapiens
Source: Enrichr library Rummagene signatures
Set type: gene sets mined from supplementary tables of open-access papers
Resource: https://rummagene.com/

Labelled down (148):
ABCA6, ACVRL1, ADAT2, ADH1A, ADH1B, ADH1C, ADRB2, AHNAK2, AIF1L, ANK2, ANLN, ANXA3, AOX1, APOE, AQP9, BCHE, BEAN1, BMPR1A, C1GALT1, CAMK2D, CCBE1, CCNA2, CDC50B, CEACAM1, CEACAM21,
CEACAM3, CEACAM4, CEACAM5, CEACAM6, CEACAM7, CELF2, CENPA, CFAP69, CFD, CIITA, CILP, CLGN, CPED1, CYP21A1P, CYP21A2, CYP26B1, DCLK1, DOCK4, DPY19L1, EDA, EEIG2, EFNA5, EFR3B, ELAPOR2, EMCN,
ERCC6L, ESCO2, ESM1, FAM180A, FRAS1, GALNT12, GALNT16, GDF10, GFOD1, GREM2, HELLS, HLA-DRB1, HLA-DRB3, HLA-DRB4, HLA-DRB5, HSD11B1, HSD17B12, HSPA12B, IGF1, IGSF10, IL13RA2, IQGAP3, ISM1, ITGA7, KCND2,
KCNJ12, KCNJ18, LMNB2, LMO2, LRRK2, LSAMP, LSP1, LVRN, MAOA, MBOAT2, MCUB, MEDAG, MEF2C, MEOX2, MMP27, MRAP2, MUC20, MUC4, NAP1L1, NCAM2, NEK2, NT5E, NUP43, OCLN, OSR1,
PBX4, PCBD2, PDE7A, PDGFRL, PI16, PLPP3, PODXL, POLE2, PSG1, PSG3, PSG4, PSG6, PSG7, PSG8, PSG9, PTGER2, PTGES, RAB11FIP2, RAI2, RASSF8, RBPJ, RIDA, RNF157, RSPO3, SCARA5,
SEMA3A, SEMA3C, SH3D19, SLC39A8, SLC43A2, SLC44A1, SLC6A15, ST6GALNAC3, STEAP1, STEAP1B, STK3, STOX2, TAFA2, TIPE3, TMEM35A, TMEM37, TNXA, TNXB, TPRG1, TTC32, TXLNB, ZFPM2, ZNF704

Study: PMC7136968, GSE37738
